Organism: Homo sapiens
Source: GTRD 20.06 (part 5 of 6)
Method: at least one ChIP-seq meta-cluster of the factor in the promoter, -1000 to +100 bp from the transcription start site

Bound genes, continued:
CETN3, DGCR2, RPL23AP22, IGLV2-33, ENSG00000258690, MYO7A, AL445288.1, ESAM-AS1, CA9, MAPK6-DT, TROAP, TRHDE, NDUFAF3, CMTR2, HAUS4, CASKIN2, ENSG00000260682, SCAF11, PIH1D2, TBC1D10A, MRPS16, ENSG00000270324, INTS15, MISFA, RTCA,
PLPPR3, SHISA5, UCK1, AC145207.1, LOC101927608, STAG3L3, STYK1, ZNF408, C19orf81, ENSG00000276087, AL034428.1, FBXL16, DNMT3B, ENSG00000245112, NICN1, PYCR2, TMED4, RAB20, CNPPD1, FGFR3P3, FBXO42, SYS1-DBNDD2, ATP7B, ENSG00000274430, PTCD2,
ENSG00000251151, NUDT15, KCTD9, CIAO1, ABRACL, CARD14, ENSG00000264860, ENSG00000231920, SUPT20H, ZNF440, PMM1, LOC317727, ENSG00000229927, WT1, HDLBP, ENSG00000262879, ENSG00000145075, CBLN2, PRKCG, HEBP2, CALM2, TBC1D2B, DYNLT1, FBXW7, AFG2B,
COPS7B, MTAP, CDCA3, CYTH2, ADGRV1, HJURP, BZW2, ENSG00000213178, ME3, ENSG00000273734, COLQ, TBC1D23, ZNF142, OARD1, MED24, DCTN4, ENSG00000228801, SEPTIN11, AL118558.3, RELCH, ALG10, Z97205.2, RPSA, CENATAC, ARHGAP24,
WDR83OS, SPCS1, CNIH3, XPNPEP1, DNAJC21, CPTP, CD46, CDH18, PBX4, CEACAM21, ENSG00000215156, CAB39, CCDC146, PSPC1, PRDX2, NLGN4X, AC242426.3, RPL22L1, IPO8P1, CHILL1, SLC6A17, RPL34, C10orf143, LOC100859919, ENSG00000244479,
DPP9, DIAPH1-AS1, MSANTD2, SLC25A4, GYS2, F8, ENPP5, ENSG00000280544, TFE3, GEMIN2, PRKD3-DT, MIR4729, LOC105369728, AVEN, GLE1, ENSG00000259843, ENSG00000205794, BRD4, AC002310.2, PCDH9, ARHGAP17, SLC35F6, TMEM232, NAGPA-AS1, ERCC8,
SLC25A3, RNF181, SNHG7, HIRIP3, CANT1, ZFAND2A, ENSG00000232022, SEMA3E, ENSG00000133961, SMAD7, H2BC17, ENSG00000272282, MARCHF9, BPNT2, TRIM37, RBM33-DT, RAD9B, HCFC2, ERCC6L2-AS1, NAP1L4, AC010997.3, PLEKHA3, ZNF337, RAET1K, DYNLL2,
DNAJC7, ERMAP, MFSD1, ENOX2, ZNF501, FBXO25, ENSG00000269038, MECR, CRACD, CEP152, ORMDL2, HCRTR1, SMAD6, TCEAL1, ENSG00000254791, ENSG00000268581, LINC00881, RAB13, MIR219A1, ENSG00000283557, PSMG3-AS1, SPART-AS1, SMOX, NDUFAF1, ZNF649-AS1,
TAF8, MUS81, LOC105371083, ENSG00000267268, ENSG00000255369, SMG5, FAAH, PRDM16, TBX20, AC114956.1, NUBP2, DPYSL2, CEP43, TMEM203, CEP89, KRT73-AS1, PEX7, HLTF, KRT72, UBE2J2, FAM228B, LOC105375888, LRRC45, ENSG00000276784, OAF,
QARS1, FOXI1, TUBB8P1, SUPV3L1, USP1, PLA2G4C, ENSG00000230932, ZNF226, PCSK6, AL160313.1, EDRF1, CCDC136, OTUD5, MYLK2, PMS2P7, HAS1, NENF, ZNF703, ENSG00000259424, ELOVL3, SMPD3, PBX1, ENSG00000281248, ATP6V0E2, OXCT1,
NUTF2, NBPF14, SDHAP2, AC026271.3, BMPR1B, ENSG00000232054, ING1, SLC25A32, AC108142.1, ENSG00000246877, ZNF668, HERPUD1, BLVRBP1, INKA1, MDH1B, RIPPLY2, MIR6779, AC008443.4, HNRNPK, ENSG00000258790, STRN3, ISL1, GATD1-DT, AC023509.3, BCAP31,
KIF18A, LINC02391, PRDM10-DT, HCRTR2, SPATA42, CHLSN, FOCAD, RNA5SP89, NSUN5P2, MTHFD1, GRK3, ZDHHC5, B3GAT3, RAP1GAP, ECHDC3, GPR137B, MTPAP, RPL13A, ESF1, ELOF1, ENSG00000258881, KANSL3, GTF3C2, CALHM5, MAP4K5,
RNU4-61P, NUDT1, LINC02524, UGT3A2, RAD51AP1, GNB5, FIGNL2-DT, SMAD1, PORCN-DT, UBR4, ENSG00000234323, PCDHGA8, PLXND1, ZNF442, DNASE1, NFYC, ENPP2, PRR4, ABLIM3, MIR933, USP37, ZNF22-AS1, TESC, TMEM87A, FOXO1,
GNL3L, DNAAF4-CCPG1, CDK7, ZDHHC6, SLC9A9, CCNJ, TIAL1, RTBDN, ZNF793, ZNF429, ANKS1A, ZC3H7B, ZNF25, ENSG00000229539, RNF43, SELENOK, ELOVL7, RSAD1, ENSG00000260213, ENSG00000279504, YAE1, PAX9, DOP1A, LHFPL2, SIPA1L3,
ZNF416, POLR2J2-UPK3BL1, ENSG00000255515, ENSG00000230952, NOL4L, RPS26, FERMT2, H4C1, LOC124900193, GBA1LP, ARPC4-TTLL3, PIAS3, SIRT3, FP565171.1, POM121C, COQ5, GDI1, LINC02268, ENSG00000249679, EIF4EBP1, SEMA6C, FZD6, WDR89, PRR7, ENSG00000280233,
ADHFE1, C12orf43, HM13-AS1, NIN, DDA1, SUGT1P3, GNB1L, ENSG00000231726, H3C4, NDUFV1-DT, ZNF217, SSNA1, EFCAB6, UROS, MAP3K15, ARHGAP31-AS1, CEBPB-AS1, NHSL3, ICAM5, LINC02371, RABGAP1L, SOCS3, AC074212.1, ZNF84, LRP3,
ENSG00000242797, VAMP8, ENSG00000257800, PRPF4, ENSG00000225981, MTUS1-DT, AC068389.2, AL138831.2, ZBTB3, ADARB1, LINC02289, HARS2, ZNF772, RNVU1-4, ENSG00000258983, KATNB1, PRORP, EEF2, DIABLO, DNAI4, KLRG1, ENSG00000224962, SEC1P, MACROD1, CENPT,
AL139384.2, SNX16, TSPAN3, VPS26B, TNRC6A, CHM, PCDHB16, AC108102.1, ENSG00000238045, AL358472.4, ENSG00000230695, CATSPER2P1, PTMS, NANOS3, PLEKHM3, SLC25A21, AL590787.1, SMC6, CDC42BPA, FBXL3, PTPRR, UBA7, ZFHX3-AS1, CD109, ENSG00000223935,
TMUB2, GPR153, DAZAP1, SHARPIN, CHADL, ENSG00000242759, APOO, FBXL13, ENSG00000227790, USP38-DT, SHPK, LINC01252, AC087276.2, C1orf35, TMEM101, ENSG00000243024, PPM1B, TBX2, REX1BD, ZNF335, KAZALD1-DT, ENSG00000236352, ENSG00000280003, VPS39, NBDY,
ENSG00000247134, PRKAR1A, EME2, ENSG00000176124, ZNF160, RRP9, IGHVII-28-1, ZNF121, WDR77, ANKRD17-DT, OVGP1, ENSG00000223595, AC079834.2, UMPS, AC136475.5, SYVN1, NOP58, MIR320A, WDR33, ENSG00000224252, ARHGAP5, FNDC3A, NVL, AL031386.1, XRCC1,
MPC1L, DUX4, SLC25A40, ENTPD5, RBP2, RNF14, MANCR, SLC25A23, CCDC15, AL034548.1, AC120024.1, ENSG00000263293, NKX2-5, LINC01300, AP3M1, ENSG00000223473, SPON2, AGBL3, ENSG00000264458, ENSG00000259685, ENSG00000252211, SLIRP, RP9P, AL357052.1, MED30,
RNF217, HADHB, SLC7A7, CUL3, AR, CREB3L2, GRK3-AS1, ENSG00000267598, AC009812.1, ENSG00000259117, MAPKAPK2, LETM2, ELF2, CPED1, ENSG00000277511, GSTZ1, MACROH2A2, NKX2-1, ZNF16, ENSG00000232894, PLEKHA8, TPM1, NDUFAF4, TACO1, ATM,
C9, ENSG00000258655, ENSG00000256779, ECI2, FAM21EP, AC119427.1, MYG1, ZMIZ2, DOCK8, POLE4P1, SEPTIN7, DHX58, LDB1, PFKFB3, CACNG6, FOS, AL133346.1, ENSG00000279711, ENSG00000283580, AC104151.1, AC017083.1, NRSN2-AS1, ARHGAP12, AC025162.2, IPMK,
CRIM1, RPS2P1, DCAF17, STRADA, AC007375.3, MAT2A, PRKAR1AP1, CCDC3, ARL2, GREM1-AS1, CFAP299, AC084125.1, MT-TH, HOOK1, HSD17B12, CHMP5, RPL23, HINT2, HMGN2, ENSG00000225098, ENSG00000250910, CENPB, ANKRD36, DIDO1, AC127537.1,
CBY1, LOC124900559, ASB8, RNU6ATAC11P, TK1, ZNF397, INPPL1, ENSG00000248101, ENSG00000227257, LCN10, SBDS, ENSG00000249249, FAM131B-AS2, ENSG00000268173, ABL2, POLH, ACOT9, WDR37, DCUN1D3, ENSG00000259669, CDC73, NAA16, FUCA2, MRPS24, AL162591.2,
LRRIQ3, PROSER2-AS1, RPS9, NFKB2, EHBP1, ENSG00000270705, BCAS2, PSMB10, TENT4B, ENSG00000230879, ACP1, AGTRAP, MTMR10, NRXN3, TBX6, HBS1L, MINDY2-DT, ARHGEF26-AS1, SNORD25, AC074286.1, ZHX3, SPG11, EP400P1, ITGB1, PIGK,
ASCC1, ENSG00000264300, PDGFD, RALGAPA2, LOC124903670, GID8, ITGAV, CHKB-DT, COLGALT2, ERC1, RABGAP1L-DT, PLEKHO1, ENSG00000223768, ITPRID1, CISTR, TTC28, LDLRAD4-AS3, CXCL12, AFF4, ENSG00000248050, AC079949.2, PHOSPHO1, SEPTIN1, ENSG00000261420, ZNF490,
XPOT, ATRAID, NOC2L, TNFRSF19, NUDCD2, LSM8, RUBCNL, CELF5, POLQ, ARHGAP32, TCF7L1, LBX2, H2AZ2-DT, ENSG00000279121, ALG1L9P, DHRS1, KATNIP, ZNF562, FKBP14, ENSG00000228782, PFKFB3-AS1, SNAP23, ZFX, DMRTA2, MEGF9,
SLC35A2, CHRNA6, TNPO3, IL20RA, ENSG00000271714, MT-TI, CAST, TPM3, ARPC3, HMGA1, HSPA2, CELF3, ENSG00000260081, CALM1, LAMTOR2, ENSG00000229666, KCNJ2, AL157400.5, CTDSPL2, SFXN5, KCNH3, ARL1, AC004706.1, ARMCX2, MCAM,
VPS4A, DIP2C, PPM1N, ZNF267, MIF4GD, RUBCN, GPX1, GRAMD1C, ENSG00000259441, ACAN, ENSG00000225727, JAK2, ANKZF1, ENSG00000205414, U2SURP, NME3, SCPPPQ1, ZNF7, RIPK2, DUBR, ENSG00000248515, PTGES3L-AARSD1, ENSG00000226435, HEATR5B, ENSG00000248161,
ENSG00000258048, LYRM7, ARHGEF11, ENSG00000111850, TOR2A, WDPCP, ENSG00000217241, RAB3GAP2, ARMC6, USP47, SLC8A3, C17orf67, CD99, ATPAF1, ENSG00000280744, MEN1, AURKB, DPY30, MTRFR, IMPG1, SETD5, KIAA0586, ZNF43, ENSG00000265028, ENSG00000274167,
VTRNA2-2P, ARK2N, DALRD3, ITGA7, FNDC4, TVP23C-CDRT4, SMARCAL1, SLC4A1AP, TOMM40L, AKAP10, TJP2, SLC2A14, ENSG00000260498, PLA2G3, ZNF595, MYL6B-AS1, COA6, BNC2, GLS, Y_RNA, MRTFA, ENSG00000215105, DOLK, GPR37, PIGC,
S1PR4, ENSG00000254223, UBE2H, APPL2, CLDN25, ATP5PB, SHCBP1L, SEMA3C, ENSG00000231378, ACVR2A, IFNAR2, OSTC, ENSG00000283023, PDGFA, DNAJC25-GNG10, SEC24B-AS1, DPYSL3, MSRA, BMS1P1, NIPA2, DYRK4, CSAD, ENSG00000253582, TMEM132B, ZNF789,
VAV1, CFAP46, SH3BP1, KIF22, CDKL2, USP11, MRNIP, GRTP1, LRRC3-DT, LASP1, CCDC163, AC104187.1, ENSG00000258957, DMWD, TFPI2, TBC1D14, DHX29, ZKSCAN2, AC134312.1, EWSAT1, ARMC9, ZNF649, ANKRD17, RNF5, ZNF829,
ACOT8, RND1, LIMS1, ATP1A1-AS1, NUP54, ITPR2, PRTG, LOC100129135, ENSG00000251535, LCDR, DHX38, ENSG00000243792, ENSG00000256825, ENSG00000223653, LINC00310, RN7SK, CEBPB, SCAF8, ETV3, DCTPP1, PSMB7, ZFAND3, ENSG00000279259, AL034374.1, LDAF1,
ENSG00000234816, ENSG00000224027, HTR3C, FUNDC1, ARID3B, AC139530.1, MRPL39, ALMS1, ENSG00000271741, AL513320.1, MIR99AHG, NRSN1, AL353771.1, EEIG1, DMXL1, PART1, ENSG00000283515, TRAPPC6B, MAP1A, LYPD6, METTL8, ISLR2, CALML4, CREB5, SSU72,
PSENEN, SHISA4, AL365295.1, GTF2A2, SEMA5B, CDHR3, TATDN3, EIF3F, TRMT1, SLC12A4, CASP6, SDHAF2, PTCH2, ENSG00000268400, ENSG00000249846, ENSG00000230630, RFX7, TRAP1, PAFAH1B2, ADPRS, MTF2, C21orf58, ENSG00000264970, AC007620.2, DUSP5,
FHL3, CT75, ERI2, KPNA4, CDO1, TRIP6, COL16A1, C3orf38, CDK5, PLPBP, MGAT4B, DOC2A, SLC11A2, VKORC1L1, DYNLT2B, HDDC3, RAB5IF, MIR532, AL161756.1, U2AF2, CYP2C23P, ENSG00000267144, XIAP, ENSG00000141858, RGS5,
ENSG00000234026, ENSG00000261485, HEXA, PCSK6-AS1, YY1AP1, MTA2, ZBTB38, A2M, NDST4, EXOC1L, AC022364.1, AL031665.2, SF3B1, BTNL12P, ENSG00000233491, DECR2, RBM15-AS1, PDCD6IP-DT, ENSG00000240875, AC021713.1, RBM26-AS1, SLC1A2, IFT25, PTP4A2, TRMT9B,
SLFN12L, TYW2, RUNDC3A, XRCC6, EXOC7, MYCN, ROSSALIND, CEP78, NCAPG2, BAG2, MIR619, COTL1, BBS2, ACTR10, MINDY3, MICU3, BAIAP2-DT, AL109976.1, PDCD2, DDX43P3, EPB41L2, TOMM22, NPVF, ZNF347, CDV3,
INSYN2B, TKTL2, CTPS2, RING1, POLG, NME1-NME2, DDX21, NFKBIL1, TMEM123-DT, ELP2, GTF2B, TRMT10B, PPAN-P2RY11, KDM4A, NKD2, SAXO1, LRRN1, LOC102546299, ZNF433-AS1, RRAGD, LRGUK, NXT2, INTS12, RPL13AP6, KIF26B,
PUS7L, ENSG00000204818, ENSG00000226859, TIA1, CRBN, HSD17B8, TRAJ35, MIR301B, MED27, TMEM256, NANP, DBF4B, PTPN23, EPHB3, SLC4A7, GORAB, RFWD3, ADGRL1-AS1, ENSG00000264663, DLL4, ZNF879, ENSG00000267352, PDZD11, DEPDC1-AS1, SOCS2,
PSMD6, FAM186B, NEXN, LTBP4, ENSG00000261349, ATG4A, ACTR8, UBASH3B, ENSG00000232504, ENSG00000261202, ZNF143, PLAG1, ARHGEF2, ATIC, ERRFI1, BICDL2, KRT7, NEFL, RHEX, ZEB2, ADAM19, ABTB3, ENSG00000272081, GBX2, TBC1D17,
ENSG00000272677, STAM2, CENPU, AC009145.2, AL158207.2, ANGEL1, ENSG00000260007, POLR2J, PYCR3, KTN1-AS1, CNDP1, NDUFC2, DAP3, GCC2-AS1, ID3, GPATCH4, LRRC8B, BNIP3P26, ZNF302, RNA5SP452, ENSG00000280147, NMRAL1, ENSG00000279140, KRT19P1, ALDH9A1,
UQCC5, SPTLC1, TMEM59, ENSG00000241738, BOLA3, SLC19A2, MIF4GD-DT, DCAF8L1, FBXL15, ACOX1, SLCO3A1, SMARCD3, RN7SL521P, GINS4, LINC02506, AC087280.2, ENSG00000251445, PSMD12, FAM107B, DNAJC5, DIPK1B, POFUT1, CGN, DPM3, FAM131C,
MIR6508, RPL36P12, NTAN1, RAB9A, ADAR, CSNK2A1, TECPR2, PVT1, GLUL, NIPBL, GPX4, AC097504.2, ENSG00000245958, STAT4-AS1, CROCC, PPP2R5B, MIR616, TTK, WDR35, MCRIP1, SUCO, ENSG00000234713, ZNF101, AC107373.2, TPCN1,
LOC105372703, EIF1B, ENSG00000280367, AC109322.1, ENSG00000255292, LRP4-AS1, MCM5, LINC00616, MIR1302-3, NT5C, EAF2, ODF2, PHETA1, ZDHHC4, ENSG00000249743, PRH1, ODAD4, RBIS, RASA1, BAZ2A, PHF10, TJP1, ENSG00000269749, MTCO3P12, KIRREL3,
MEF2C-AS1, PGBD1, PNPLA2, GPATCH3, LOC105372430, NHEJ1, SNX1, ENSG00000232098, GPS1, DEPDC1, AC018653.1, HYPK, ENSG00000260782, LAMP2, ENSG00000250222, MYO6, PLD1, RNU4-2, LHX4, ENSG00000204904, INSR, FIS1, BSN, AC011337.1, AL355490.2,
GXYLT1P7, PLSCR4, GRHL2-DT, LIFR-AS1, AL139424.1, MARCHF6, ENSG00000225779, VMP1, AC116036.2, LINC03065, PDE4B, CHD7, AC026202.2, TMED1, AC013394.1, NTNG2, MUSTN1, EIF4G2, TMIGD3, GRWD1, SLC25A38, RNA5SP112, PRKG1-AS1, MYEF2, SNRNP27,
RMND5A, KLHL34, TLE1, ZNF333, AC002310.4, CWC25, KIAA0232, ENSG00000260714, ENSG00000260282, BNIP1, ANKRD63, NAE1, MYH9-DT, DCTD, PRRG2, AF131215.2, YES1, ENSG00000238058, CEACAM19, MIR760, AC020659.2, AGBL5, DPY19L1, CATSPERG, RIBC1,
ENSG00000231564, GCLC, RHBDD3, ABI1, ETV2, TEAD1, PLCG1-AS1, KCNIP1, POC1A, LRRC4C, ZNF10, LOC124909376, WDR4, USP20, HSP90B1, SDHA, C2orf92, CCDC88A, ENSG00000188002, RNU6-288P, TTC38, ANAPC4, LOC124901619, MAFTRR, COX7B,
ERN1, PIWIL4, C1orf50, IFT22, NFXL1, ENSG00000259984, ENSG00000253288, PPFIA3, SNX7, PSMG4, SMIM7, ENSG00000220585, NYAP1, ZNF778, ASH1L, H2AC13, ENSG00000204055, PKDCC, MCFD2, ANKRD20A5P, JMY, LINC01558, ANAPC16, SNHG5, PLA2G4A,
SCN11A, H2AC14, MOSPD1, AC116351.2, H2BC4, NAT16, TBX5, ZNF559-ZNF177, DCLRE1A, ZDHHC18, RAB14, ENSG00000248350, C6orf52, SLC38A6, MIRLET7I, ZC3HC1, ZNF587B, MAP2K4P1, PNPLA6, ERCC2, COL12A1, DMTF1-AS1, ENSG00000227857, HS3ST3A1, CYB561D1,
ENSG00000270673, AL157888.1, PSMC2, AC020656.2, ENSG00000100101, RNF25, BSDC1, CNIH1, AC063943.1, CD164, BTBD10, COA4, MTRF1, ALG6, RBM12B-DT, EXOC5P1, LAMA5, ENSG00000258325, FAM13C, VIP, GARNL3, TGIF1, PCBP2, CNPY3, ENSG00000258999,
PCOLCE, ENSG00000196605, AC060766.6, POGK, FRA10AC1, FAM161B, TCF25, SELENOH, ENSG00000269026, PRRT1, ZKSCAN1, SARS1, ENSG00000260093, STRN, QRFP, SETDB2, AC020551.1, COPE, ACACA, STT3B, PRR14L, TSEN34, TMEM143, ZNF710, ZNF691-DT,
PPP3CA-DT, KLHL14, ITGB5, PHAX, AL353708.1, CCDC92B, IQGAP2, L3MBTL1, NACC2, METTL25, DENND5B, SOS1, RBPJ, UPK2, HES4, LIMD2, LOC124901507, CACNA1G-AS1, ENSG00000255992, MIR7-3HG, ENSG00000270136, COX11, ENSG00000251015, CCDC62, DNMBP,
MTFR1L, P2RX4, RTL9, AC010336.1, TNFRSF17, MIR4520-2, RAB5A, ENSG00000280222, ENSG00000278077, FRG1CP, CEMIP, AL358933.1, RNA5SP174, RSPO2, ENSG00000270748, H3C7, MIDN, ENSG00000281941, MSTO1, RPL23AP87, DDX59, HAUS3, RUFY3, DFFB, LINC02272,
CBX8, ENSG00000274269, LINC02593, PPP3CB, SMIM10L1, MIR6819, AC098934.4, G6PD, RASSF4, IDH1-AS1, SEC14L2, TLX1, TICRR, ANKRD49, SAP18P3, SNHG18, INTS6, MIR6835, PTDSS2, ENSG00000253633, PRPF40B, RBPMS, NSUN2, CTNNA1, ENSG00000229766,
ZNF740, PRRT3-AS1, LINC01635, LINC01395, PRKDC, AL158166.1, ADAM9, MRPL21, SNORD26, ENSG00000280365, MT-TP, ATP5F1E, H2AC7, ZMAT1, SOCS7, RAB1B, ENSG00000276991, ENSG00000279901, MUTYH, LINC01116, KHDC1, RAN, ZNF804A, AC116096.1, MCF2L,
AL136360.2, ENSG00000235943, ATXN1, AARS2, THEM6, EMC8, NOMO1, AC027419.2, ARPIN, DNAAF19, MNS1, ENSG00000255122, TNFRSF8, STN1, NOXA1, PHF12, DICER1-AS1, ENO3, AC007563.2, BIN1, CEP57L1, PPM1H, ITFG2, GOLM1, EHD2,
GMPPB, AP4B1, CNIH4, MT-ND1, RAB3D, IPO7, PLAC9, AK5, IGF2R, PLK5, SLC39A6, ADTRP, SNX33, ODAD3, MRPL36, UBFD1, USP40, RPS15A, PPFIBP2, AP003031.1, SNORA14B, RNF40, LOC403312, MAP3K9-DT, MAF,
CHAMP1, CIC, VASH1, ENSG00000149557, PRMT2, FBXO34, LINC02271, ENSG00000213160, XKR9, GPX8, ENSG00000257718, RN7SL832P, ENSG00000272172, MIEF2, STUB1-DT, RPS20, DNAJC27-AS1, ENSG00000273272, ENSG00000260572, CLN6, ENSG00000259320, PHF19, RNU6-883P, ENSG00000279995, POLR3K,
SEPTIN8, PTGES3, MLYCD, GINS3, AGRN, USP34-DT, CINP, CARD19, PDXDC2P-NPIPB14P, ARRDC3, PPP1R18, CNN2, ZNF239, MIR3661, UBAP2, CRYBB2, DHODH, TTC13, SLC22A5, MACROH2A1, NDC1, UQCRFS1-DT, PRPF31, KLHL3, ENSG00000261884,
GTF2E1, C19orf53, TAF9, MZT1, ZBED8, CEPT1, ANAPC11, ENSG00000257921, TYRO3, ZNF709, EZH2, AC078795.2, ENSG00000232789, SPIN3, ANKRD2, PPP5D1P, PLIN3, CHN1, ELAVL2, ZNF511, PBLD, ARF5, KIAA1217, INKA2, RPL37AP2,
PRXL2AP1, DNAJC3, MAPKAP1, TIMM50, TCP11L1, ENSG00000227776, ENSG00000180385, SOSTDC1, MRM3, TAX1BP3, BLTP3B, ITCH, ENSG00000267314, AZIN2, RARS1, TSPYL1, RAE1, ENSG00000219575, SNX10-AS1, ENSG00000216687, ENSG00000255508, ZNF391, NF2, ACTR2, ENSG00000274915,
IRF7, MT-ND4L, ORC1, SCAND1, CCDC27, THSD4, CCDC32, APRT, SEMA6A-AS2, ENSG00000277502, FBXO8, AP003555.2, ZNF670, OMA1, B4GALT1, ENSG00000257433, NTN3, PTX3, PITPNC1, SMARCD1, AC015795.1, MRPL48, MAP3K11, USP3, FBXL12,
CCDC6, YAE1-DT, EXTL3-AS1, RALGDS, AP005329.3, WDR38, TEDC2, JPH2, ENSG00000273674, ATP5MF-PTCD1, NCK2, ZNF559, ENSG00000242686, ENSG00000250458, ENSG00000255595, PSMD7, AL023881.1, NCOA1, AC078905.1, ZFP90, AC009039.1, ENSG00000275294, MICALL2, DAAM2-AS1, GYG1,
ENSG00000257545, MCHR1, LOC105376350, ENSG00000239881, ELAC2, WDR93, AC004839.2, GFPT1, OR4G1P, LINC02985, ZNF341, ZSCAN30, LOC105370777, TMPO, OSCP1, C10orf53, CHROMR, TMEM255B, PCGF3-AS1, ANKRD13C, GNB2, FBXO30, C15orf61, GAS2L1, UBE2K,
KCNN2, MRPL18, F2, SAV1, CACNB1, ENSG00000272086, HOXA13, EFCAB13, MCM8, AKAP9, DLD, TAB2, CTSV, ENSG00000184220, SLC12A6, HDAC6, ENSG00000212127, PKIG, DCLRE1C, ARMH1, ZNF790, MRPS10, PATL1, PITHD1, LTN1,
AC103726.1, ARF6, KREMEN2, IQGAP1, NCAN, ENSG00000279306, ENSG00000235182, AC015726.2, BCOR, TBCB, TMEM208, MIR4715, DNAJB1, BCL2L1, TMEM33, CAPN1, AL662791.1, HTR5BP, LOC124900423, MIR193BHG, CEP83, RNF114, VPS18, KIAA1549, TAF1B,
ENSG00000180071, GUCY1A2, PAFAH1B1, IKBKB-DT, WIZ, FAN1, COL23A1, NOP14, HMGB3P22, SLC35E1, LRRC37A3, SKA3, ADSS2, SLC9A3-OT1, LOC101929609, FH, UBR7, ZNF695, ZNF263, ZNF200, ENSG00000266824, ZBTB14, LOC124904048, ENSG00000268230, OSBPL6,
H2AC4, TCP11L2, LOC100506235, NDUFA6-DT, HOOK3, ENSG00000247324, GSR, ENSG00000231154, ENSG00000267581, SLC38A1, MED6, TRIM39, MIR4500HG, RNU6-701P, ZNF574, MIR1301, MIR4522, CLPB, SAPCD2, ENSG00000238290, AFG1L, C9orf40, AP3B1, CDIPT, UCHL3,
TYW1B, GRPEL1, SLC15A1, ENSG00000270344, LOC101929073, ENSG00000258101, RNA5SP460, FYRD1, ENSG00000249898, KARS1, FOXP1, AP001172.2, MTFR1, DPH6-DT, THAP1, MMP2, SMC2, TBC1D16, GNAO1, ENSG00000249421, ZCWPW1, AL133268.2, AC010487.3, UXS1, RPL5,
MIR3193, LINC01602, TMEM147, ENSG00000228404, ACAP1, RBP4, ENSG00000255166, SAMD13, PSMA2P3, PDSS1, ODF2L, NUDT16-DT, RCCD1, ENSG00000226445, USP9X, DYNC2I2, WDR6, ENSG00000234177, VCF1, DMD, RTL5, TDG, SPNS1, HCFC1R1, CCNQ,
MUC12, CCDC112, SPIRE1, RNU6-387P, SHF, ZNF100, TUBGCP2, ENSG00000274605, TRIP12, CHCT1, MRPL10, DDX11, ZNF653, BTN2A2, AP003419.2, ENSG00000242147, WSB2, NAA50, ELOVL6, LAPTM4A, SLC4A5, AIDA, EIF2S1, PACS2, AC025287.2,
RCOR2, MED11, INVS, TBK1, TOM1L2, BX323046.1, CCM2L, KLHL17, MRPL44, SF3A2, PPP1R12A-AS1, RNF149, PAWR, LOC124900295, DNAH2, PCDHAC1, PHTF1, EMC9, SLC12A8, AL050403.2, PDXDC1, BTBD7, ICA1L, ENSG00000243686, EIF5,
HEXD, CCNG1, PSMC5, HSD17B6, KCNJ10, ENSG00000225226, BHLHE40-AS1, DPAGT1, ARMH3, ENSG00000230955, EHHADH-AS1, RREB1, MPHOSPH10, ENSG00000254929, ZMAT2, ZBED3-AS1, CWF19L1, CFAP161, SMPDL3B, ENSG00000260475, SEC24B, APOD, ENSG00000180581, TRMT1L, LOC105274304,
ISOC2, ARIH2OS, CHCHD2, TSGA10, GFPT2, CDC40, ABCA11P, IDI1, NAA10, TERF2, MMUT, SDCBP, C22orf23, TMED10, MANBAL, ENSG00000241434, ATAD2, CCDC34, SLC71A3P, ENSG00000262703, CAPN15, ENSG00000270513, MACROD2, RN7SKP160, PSEN1,
DST, GPANK1, MIR759, MIATNB, SOX2, NEK2, CKS1B, ZFAND6, UGDH-AS1, TRAF2, WDR13, HGS, CDC25A, SNX29, CNKSR2, TSR3, LYG1, HHIP-AS1, ENSG00000264834, PZP, AC023669.1, NDP, ZNF514, WHRN, MRPS6,
HLA-DMA, SNRPF, ENSG00000259522, MIOS, TCF7, APBB3, ENSG00000251569, CRTC2, NKAIN1, SAYSD1, TAB1, ENSG00000279357, COQ7, ETFA, AC008764.6, AC004803.1, NBAS, HIRA, FAM174C, ENSG00000230658, FAM184B, DLST, CCDC33, TTI2, LNPEP,
RN7SL35P, SEC23IP, PIGT, TSPAN32, YWHAH, KCNG1, PPP1R15B, ENSG00000257296, ADAM11, TAPBPL, EZR-AS1, SLC3A2, NDE1, SELENOS, GALNT10, NCR3, LOC100128770, SNHG1, ZBTB20, OFD1, CTSB, AL356441.1, PSMA4, ZNF230, TAOK2,
B4GALNT4, XRN2, MIR3681HG, TRIQK, DDAH2, CYP39A1, PPP1R10, BOD1, ETNK1, LINC01554, NDUFA11, CLRN1, ENSG00000279149, AL020994.1, USP6NL, NECAB2, SCG5, LOC613206, SLCO1C1, TPM3P9, ERAP2, R3HDML-AS1, HILPDA-AS1, PCDH1, ADAT3,
IPO11, RCHY1, RNA5SP85, UGCG, PDS5A, ENSG00000259848, MIR4665, ENSG00000259409, MIR3153, IER2, AC027601.4, ARL2BPP5, RBM24, ST3GAL1, LINC02875, ZNF652, ACTG1P25, AL357314.1, OTUD6B, RGS6, LARP1B, EIF1AD, TMBIM6, BCL2L12, ATRNL1,
ENSG00000277602, MOCOS, AC100778.2, CHMP4A, BCAS3, ITGA2, MINPP1, SEPTIN7-DT, APPBP2, RAVER1, MED28, CRISPLD1, TESK1, ALKAL2, TXNDC12, LINC01609, ZKSCAN4, ENSG00000250634, MAFK, CHRNB1, ZNF524, ENSG00000231881, B3GALT6, SGCE, SPDL1,
KCNN4, LDHA, CD74, PCNX4-DT, CKAP2L, CA10, CCDC28B, PRDM15, C1QTNF3-AMACR, WAPL-DT, ENSG00000227946, RNA5SP92, HAX1, RPS3, PET100, SLC36A4, KPNB1-DT, PACRG-AS2, CARHSP1, LSM6, LSP1, RPL13P5, RSRC2, PHC1, HNRNPA1,
UGP2, Z94721.1, ERG, GTF2IP4, DCPS, TPP2, ENSG00000283295, AF129075.2, MTPN, RPL7, RBMS2, HPN, AC105275.1, DMGDH, ENSG00000230997, ENSG00000283064, CPPED1, POF1B, ENSG00000227482, VWA8, ZNF8, H2AC11, TARID, MSH5, ECRG4,
SUV39H1, SRM, ATAD3B, AC090970.2, ELOA, MIR124-2HG, BTBD6, ENSG00000231466, BCL10, LMNB1, INTS10, ISLR, OTULIN-DT, TTC41P, TGILR, LRRC37A5P, SLITRK5, NDUFB6, ENSG00000231516, P3H3, ENSG00000259374, NDUFS1, KANTR, ENSG00000225674, GRID2,
SLC35B2, AL136309.4, ENSG00000277041, KBTBD6-DT, C1orf167, ST6GAL1, AMN1-AS1, MYADM, CTDNEP1, UNC13B, ULK3, SMAD2, ZNF232-AS1, FBXL5, ZNF354B, ENSG00000262728, VPS54, PARL, SNORA70, SLX9, ZNF175, AL137027.1, TUBA4B, ABCB6, UQCRH,
RLN1, ENSG00000237854, PRR36, ERG28, MCM2, AGAP1, LCN15, ENSG00000259564, PGM5P3-AS1, ENSG00000256804, PDE2A-AS1, FTCDNL1, DUSP16, SPACA7, ARID4B, CNN1, PPP1R12C, RAC3, RAB30-DT, AC019197.1, AC020910.5, DPYSL5, FRMD4A, TSPOAP1, H2BC18,
ENSG00000250243, DICER1, ITGA9, PLD3, RPS24, PGAP2, ENSG00000130703, AC068831.6, CHMP3-AS1, MCUR1, RRP7A, TSHZ2, JAGN1, ENSG00000240050, DNAJC25, RPL31, AC104521.1, SPPL3, HIVEP2, PARP11, SLBP, TPRKB, PRIM2, ZNF236, TNFRSF10B-AS1,
ZNF664, ARHGAP23, ENSG00000234690, AC087392.5, ANGPT1, RBM41, PRDX6, METTL21A, ASCC2, ENSG00000261072, CLIC4, RBCK1, CASP7, PRSS27, SLC12A9, RIMS3, KIAA2013, DAP-DT, FILIP1L, PPT2, H2BC26, STK31, ZNF454, TCTA, EFCAB10-AS1,
C8orf44, ZNF185, TCF4, POLR1G, ENSG00000276388, PPM1K, FGGY, ENSG00000223679, PTPRS, ZNF529, SH3BGR, GLB1L3, RRBP1, ATP13A3, VPS9D1, TMEM150A, ENSG00000123870, AL360012.1, AL138885.2, SMC5, GRK1, MIR3124, RASAL1, GNA12, LINC02209,
PALM2, DCAF12, IGFLR1, ZDHHC17, BCL3, NME6, C2orf15, GIPC1, TYR, ATRX, ARHGEF37, TRMT112, TNIP1, PNP, MSRB3, P2RY1, MDN1, POLD3, CHAT, LOC107984827, RHOA, MAP3K20, WDR62, ENSG00000234629, MTCL1,
BDNF-AS, ZNF451, SCMH1, EFS, ENSG00000232896, AL133370.1, MACO1, CLK3, AC025580.3, CDC42BPG, SETD3, NUP188, PACRGL, POGLUT1, SSH3, CDKL3, ACE, SUGCT, NUP153, HCN1, LOC124900329, MIR4734, CMTM7, ADH5, EPHB4,
ENSG00000219273, MIR132, ENSG00000268889, TMEM106B, PAICS, HSPA5-DT, CCDC122, PPIP5K2, UBXN2A, AP001267.1, CCDC174, AHCYL2, ENSG00000254811, DCTN6-DT, SGO2, RPS3A, SLC2A6, TMEM127, FBXO5, AC005972.1, CCDC9, C2orf76, DMAP1, TM9SF4, CPA3,
AC103952.1, AL358115.1, CDKN1C, NLRP14, GAL3ST1, TIGD7, ANAPC5, ENSG00000163156, CLOCK, HCN3, TTC32, H2AC10P, PSMD13, SHISAL2B, UGDH, NUFIP2, KLHL7, TRAF6, EIF2S3B, NAXD, FAHD2B, CCDC106, FOSB, KRIT1, NACC1,
FSTL1, TMPO-AS1, ENSG00000248113, TRIM45, ABCC9, ENSG00000266227, RAB37, OR2H1, ENSG00000232412, FAF2, ENC1, METTL14-DT, UBQLN2, GIT2, SPRED3, VAPB, C1GALT1C1, CYB5A, CCNT1, ENSG00000178636, ATXN2, SLC25A35, CCNK, AKAP1-DT, ENTPD3-AS1,
ENSG00000278678, PLEKHG4, CFAP77, TSR1, LOC101927377, CD81-AS1, ITFG2-AS1, GMDS, TRAPPC11, GPBP1, TAPBP, AC097372.1, PDP1, SEL1L3, AFG3L1P, ENSG00000258128, ENSG00000274086, NDRG3, ENSG00000274874, CDC50B, MYC, TSFM, ZNF880, ENSG00000224032, DNMT3A,
AL008635.1, BCKDHA, MAPKBP1, CROCCP3, OXA1L, SYNGAP1, PIP4K2B, TRAC, DTD1, MPRIP, LOC124904890, RWDD2B, H3-3A, AC079414.3, STK10, PSME4, MRPS18B, FDXACB1, LARS2, NAP1L1, SPRYD3, LINC00479, SAFB2, PTPN18, LINC00240,
TTC23L, ZFPL1, ME2, LINC02347, ALG10B, TMEM87B, FBXO31, GMDS-DT, TLNRD1, ZMYND11, MTCP1, AC080075.1, UBE2Q2P7, CADM3, SDK2, NSFL1C, AC093248.1, CCZ1P1, RPP14, EMP3, TILRLS, ZSCAN26, TSPAN14, GJA1, MT-TL1,
CHRNA7, DNAJB12, MAST2, TMEM212, SNHG17, AC008622.2, ITGA11, B4GALT7, ODR4, ATG2A, JARID2-AS1, RPS19BP1, ENSG00000258017, AC092720.1, PLSCR3, UNKL-AS1, AL139099.4, ENSG00000273004, FAM120B, ELMO3, LINC01833, RBM18, CDKL5, PTEN, ARCN1,
AL162412.1, RFX4, GHET1, ENSG00000245750, PPFIA2-AS1, NMD3, MAN1B1-DT, CDC23, TRIM56, SNORD1C, ENSG00000267059, SPATS2L, EPB41L1, LMNB1-DT, ENSG00000237141, NUTM2B-AS1, NAB2, NBPF9, ASGR1, TMCO6, IFT20, FABP5, SENP3, LFNG, ZXDC,
GM2A, CACNA1G, EXTL1, BET1L, LRIG3-DT, TAFAZZIN, SRSF5, AIF1L, MMP16, NNT, RN7SKP94, EXOSC7, E2F6, CMBL, ZNF180, DENND4C, MICOS10-DT, TMEM268, RAD50, DIS3L-AS1, TMEM121, RELL2, NCLN, TMEM64, NFATC3,
DERA, USP10, NISCH, ENSG00000283467, ENSG00000281126, SLC25A42, ENSG00000255966, DBIL5P, SLC25A17, MTMR3, TRAPPC9, RRP1, MT-CYB, ENSG00000230339, ENSG00000261227, VSTM2L, H2BC11, LIMK1, AC007686.3, NEB, AL133330.1, PTPMT1, HUNK, LTO1, SV2A

Factor: CHD8 (chromodomain helicase DNA binding protein 8)
